nuclear mRNA surveillance of spliceosomal pre-mRNA splicing
Homo sapiens, Gene Ontology annotations

The set of processes involved in identifying and degrading incorrectly spliced pre-mRNAs within the nucleus.

Identifier: GO:0071030
Synonyms: nuclear mRNA quality control of incorrectly spliced pre-mRNA; nuclear RNA catabolic process of incorrectly spliced pre-mRNA
Parent terms: is a nuclear mRNA surveillance
Aspect: biological process
Evidence codes: IBA biological aspect of ancestor

Genes annotated directly (2):
- MAGOH (mago homolog, exon junction complex subunit): involved in, IBA
- MAGOHB (mago homolog B, exon junction complex subunit): involved in, IBA
